Gene list: regulation of glucose metabolic process (GO:0010906)
Species: Drosophila melanogaster
Database: FlyEnrichr library GO Biological Process GeneRIF Predicted zscore
Set type: genes predicted for the term from their co-expression with genes already linked to it

Genes (57):
- Als2 (Amyotrophic lateral sclerosis 2)
- Apc (APC-like)
- cnk (connector enhancer of ksr)
- Csk (C-terminal Src kinase)
- Dcr-1 (Dicer-1)
- del (deadlock)
- dl (dorsal)
- dos (daughter of sevenless)
- eIF4G1 (eukaryotic translation initiation factor 4G1)
- fray (frayed)
- Ge-1 (Ge-1)
- Girdin (girdin)
- Graf (GTPase regulator associated with FAK)
- Gyc76C (Guanylyl cyclase at 76C)
- hop (hopscotch)
- Kdm2 (Lysine demethylase 2)
- Khc (Kinesin heavy chain)
- l(2)gd1 (lethal (2) giant discs 1)
- Map205 (Microtubule-associated protein 205)
- mei-41 (meiotic 41)
- mld (molting defective)
- mop (myopic)
- msk (moleskin)
- msps (mini spindles)
- MTF-1 (Metal response element-binding Transcription Factor-1)
- Myo31DF (Myosin 31DF)
- Nedd4 (Nedd4)
- Nup98-96 (Nucleoporin 98-96kD)
- Pak3 (Pak3)
- pds5 (precocious dissociation of sisters 5)
- pes (peste)
- Pi3K92E (Phosphatidylinositol 3-kinase 92E)
- Pld (Phospholipase D)
- Polr2A (RNA polymerase II subunit A)
- POSH (Plenty of SH3s)
- pps (protein partner of snf)
- Prestin (prestin)
- RecQ5 (RecQ5 helicase)
- RhoGEF2 (Rho guanine nucleotide exchange factor 2)
- rictor (rapamycin-insensitive companion of Tor)
- Rme-8 (Receptor mediated endocytosis 8)
- rno (rhinoceros)
- Rok (Rho kinase)
- Sara (Smad anchor for receptor activation)
- Scm (Sex comb on midleg)
- Sec16 (Secretory 16)
- sktl (skittles)
- Sos (Son of sevenless)
- srl (spargel)
- Stat92E (Signal-transducer and activator of transcription protein at 92E)
- Su(dx) (Suppressor of deltex)
- Sym (Symplekin)
- mTor (mechanistic Target of rapamycin)
- trr (trithorax-related)
- Uba1 (Ubiquitin activating enzyme 1)
- usp (ultraspiracle)
- woc (without children)
